TG(20:1(11Z)/20:5(5Z,8Z,11Z,14Z,17Z)/o-18:0)
Homo sapiens, Harmonizome dataset HMDB Metabolites of Enzymes

Link: http://www.hmdb.ca/metabolites/HMDB50812
Set type: metabolite
Association: protein-metabolite associations by manual literature curation
Measurement: association by literature curation

Genes (34):
- APOA1 (apolipoprotein A1)
- APOA4 (apolipoprotein A4)
- APOA5 (apolipoprotein A5)
- APOB (apolipoprotein B)
- APOC3 (apolipoprotein C3)
- APOE (apolipoprotein E)
- CD36 (CD36 molecule (CD36 blood group))
- CEL (carboxyl ester lipase)
- CES1 (carboxylesterase 1)
- CETP (cholesteryl ester transfer protein)
- CPT1A (carnitine palmitoyltransferase 1A)
- CPT1B (carnitine palmitoyltransferase 1B)
- CPT2 (carnitine palmitoyltransferase 2)
- DGAT1 (diacylglycerol O-acyltransferase 1)
- DGAT2 (diacylglycerol O-acyltransferase 2)
- LIPA (lipase A, lysosomal acid type)
- LIPC (lipase C, hepatic type)
- LIPE (lipase E, hormone sensitive type)
- LIPF (lipase F, gastric type)
- LIPG (lipase G, endothelial type)
- LPL (lipoprotein lipase)
- MGLL (monoglyceride lipase)
- MOGAT1 (monoacylglycerol O-acyltransferase 1)
- MOGAT2 (monoacylglycerol O-acyltransferase 2)
- MOGAT3 (monoacylglycerol O-acyltransferase 3)
- MTTP (microsomal triglyceride transfer protein)
- P4HB (prolyl 4-hydroxylase subunit beta)
- PLB1 (phospholipase B1)
- PNLIP (pancreatic lipase)
- PNLIPRP1 (pancreatic lipase related protein 1)
- PNLIPRP2 (pancreatic lipase related protein 2 (gene/pseudogene))
- PNPLA3 (patatin like domain 3, 1-acylglycerol-3-phosphate O-acyltransferase)
- PNPLA4 (patatin like domain 4, phospholipase and triacylglycerol lipase)
- SLC27A1 (solute carrier family 27 member 1)
